Cell type: Macrophage, Fat pad
Species: Mus musculus
Database: CellMarker 2.0
Cell Ontology: CL:0000235
Papers: Parent-of-origin effects propagate through networks to shape metabolic traits. eLife 2022 (PMID 35356864)
Tissue: Fat pad
Condition: normal

Marker genes (1):
- Csf1r (colony stimulating factor 1 receptor): experiment (PMID 35356864)
